# PIGS

Organism: Homo sapiens
Source: Harmonizome dataset Pathway Commons Protein-Protein Interactions
Set type: interacting protein
Association: protein-protein associations from low-throughput or high-throughput protein-protein interaction data
Measurement: association by data aggregation

phosphatidylinositol glycan anchor biosynthesis, class S. This gene encodes a protein that is involved in GPI-anchor biosynthesis. The glycosylphosphatidylinositol (GPI) anchor is a glycolipid found on many blood cells and serves to anchor proteins to the cell surface. This gene encodes an essential component of the multisubunit enzyme, GPI transamidase. GPI transamidase mediates GPI anchoring in the endoplasmic reticulum, by catalyzing the transfer of fully assembled GPI units to proteins. [provided by RefSeq, Jul 2008] (NCBI Entrez Gene Database, 94005)

Genes (307):
A2M, ACADVL, ACBD5, ACP1, ACP2, ACSL3, ACSL5, ACTB, ADAP1, ADD1, ADD3, ADGRE5, ADNP, AGPS, AHNAK, AIP, AKT1, ALDH1B1, AP1B1, AP2B1, AP3S1, APMAP, ARCN1, ARF3, ARF4,
ARF5, ARF6, ARHGAP1, ARHGAP8, ARL1, ASAH1, ATP1A1, ATP1B3, ATP6AP1, ATP6V1B1, B3GAT3, BSG, BTD, BTN2A1, BZW1, BZW2, CAPZA1, CAPZB, CD109, CD276, CD36, CD44, CD9, CDH1, CDK1,
CFL1, CHMP2A, CHMP4B, CLIC1, CLN5, CLPTM1, CLTC, CLU, CNN2, CNOT9, COL5A1, COLGALT1, COPA, COPB1, COPB2, CPT1A, CRTAP, CSE1L, CTNNB1, CTNND1, CTSD, CUL3, CYFIP1, CYTH1, CYTH2,
CYTH3, DIAPH1, DNASE2, DNM2, DPP7, DRG1, DSG1, DSTN, DTYMK, DUSP23, DYNC1H1, DYNC1I2, DYNC1LI2, ECE1, ECPAS, EHD1, EHD4, EMC1, EPB41L2, EPCAM, ERAP1, ERO1A, ESYT1, ETHE1, EYS,
FANCI, FAR2, FASN, FBN1, FBXO6, FDFT1, FKBP10, FKBP9, FNTA, FOLR1, G3BP1, G6PD, GAA, GAPDH, GBA1, GCN1, GLMP, GNPAT, GNS, GPAA1, GUSB, HADHA, HADHB, HEXA, HLA-A,
HLA-B, HLA-H, HNF4A, HSD17B4, HSDL2, HSPA13, HSPA1L, HYOU1, IGF2R, IQGAP1, ITGA3, ITGA5, ITGA6, ITGAV, ITGB1, ITGB4, KIF5B, KPNB1, KRAS, L1CAM, LAMA5, LAMC1, LAMP1, LAMP2, LBR,
LDHA, LGALS3, LGALS3BP, LGALS4, LLGL2, LMAN1, LNPEP, LRPPRC, LRRC59, M6PR, MAN2B1, MAPK1, MARCKS, MARCKSL1, MMS19, MX1, MYH14, MYH9, MYO18A, MYO1E, NAA15, NACA, NCEH1, NCSTN, NIPSNAP1,
NIPSNAP2, NOMO1, NPC1, NSDHL, NSF, NTPCR, NUDT4, NUP210, P3H1, P4HA1, P4HTM, PCYOX1, PDS5A, PDZD8, PFKL, PFKP, PGAM1, PHB1, PHGDH, PHLDB1, PIGK, PIGR, PIGT, PIGU, PITPNB,
PKM, PKN2, PLA2G15, PLAUR, PLEK2, PLLP, PLOD1, PLOD2, PLOD3, PLS1, PLXNB2, PODXL2, POFUT4, POTEE, PPP1CA, PPT1, PSAP, PTGES2, PTPN9, RAB11A, RAB6A, RABL6, RAC2, RALA, RALB,
RAN, RANBP1, REPS1, RHEB, RPN1, RPN2, RRAS, SAR1A, SARNP, SCARB1, SCARB2, SCCPDH, SCP2, SDHB, SEC22B, SEL1L, SEPTIN11, SEPTIN2, SEPTIN7, SEPTIN9, SERPINA1, SETD3, SFXN1, SGPL1, SGSH,
SIAE, SLC25A1, SLC25A24, SLC25A3, SLC25A5, SLC3A2, SNAPIN, SNX5, SPTAN1, SPTBN1, SQOR, SRP54, SRP72, SRP9, SRPK1, SSR1, SSRP1, STARD10, STOM, STT3A, STT3B, STXBP5, SUMF1, SUN2, TAGLN2,
TBC1D4, TFRC, TLN1, TMEM109, TMEM33, TMOD2, TMOD3, TMX3, TPBG, TPD52, TPD52L2, TPM3, TPP1, TREML2, TRIM28, TSPAN8, TSPEAR, TTC39B, TUBA4A, TUBB, TUBB4A, TXNDC15, UBC, UBE2N, UCK2,
VPS37C, VPS51, VSNL1, VTA1, XPO1, XPO7, ZC3H15

Link: http://www.ncbi.nlm.nih.gov/gene/94005
